# abnormal extraembryonic tissue physiology

Organism: Mus musculus (genes given as human orthologs)
Source: Harmonizome dataset MPO Gene-Phenotype Associations
Set type: phenotype
Association: gene-phenotype associations from phenotyping studies of knockout mice
Measurement: association by various assays depending on phenotype

any functional anomaly of the membranes involved with embryonic protection and nutrition (Mammalian Phenotype Ontology, MP_0004264)

Genes (34):
MAPK14, CDC73, PNPLA6, HEPH, MECP2, TADA3, ADM, CDX2, IGF2, ZNF24, KRT8, NCOA6, ARC, SMARCB1, CDH1, PTPN11, HAND1, XBP1, RTL1, ZNF830, STIP1, FBXL5, SSR3, ERN1, MED1,
SLC2A3, GJB2, KLF5, CHORDC1, SMARCA5, SPINT1, KAT8, RB1, COPS5

Link: http://www.informatics.jax.org/searches/Phat.cgi?id=MP:0004264
